Organism: Mus musculus
Source: Rat Genome Database disease ontology annotations
Evidence codes: EXP inferred from experiment; ISO sequence orthology

Genes annotated directly (76):
- Adcy5 (adenylate cyclase 5): ISO from ClinVar PMID:11310626
- Rp1 (retinitis pigmentosa 1 (human)): ISO from ClinVar PMID:11527933
- Ocrl (OCRL, inositol polyphosphate-5-phosphatase): ISO from ClinVar PMID:25741868
- Kmt2d (lysine (K)-specific methyltransferase 2D): ISO from ClinVar PMID:20711175
- Tbck (TBC1 domain containing kinase): ISO from ClinVar PMID:16199547
- Rtn4ip1 (reticulon 4 interacting protein 1): ISO from ClinVar PMID:28492532
- Wfs1 (wolframin ER transmembrane glycoprotein): ISO from ClinVar PMID:19292454
- Pmpca (peptidase (mitochondrial processing) alpha): ISO from ClinVar PMID:26657514
- Eif2b5 (eukaryotic translation initiation factor 2B, subunit 5 epsilon): ISO from ClinVar PMID:25741868
- Ins1 (insulin I): EXP from CTD PMID:3525850
- Dhtkd1 (dehydrogenase E1 and transketolase domain containing 1): ISO from ClinVar PMID:25741868
- Chrnb2 (cholinergic receptor nicotinic beta 2 subunit): ISO from CTD PMID:23419392; ISO from ClinVar PMID:28492532
- Kdm5c (lysine demethylase 5C): ISO PMID:18697827
- Pura (purine rich element binding protein A): ISO from ClinVar PMID:25741868
- Trpv4 (transient receptor potential cation channel, subfamily V, member 4): ISO from ClinVar PMID:20037587
- Slc6a1 (solute carrier family 6 (neurotransmitter transporter, GABA), member 1): ISO from ClinVar PMID:25741868
- Stub1 (STIP1 homology and U-Box containing protein 1): ISO from ClinVar PMID:25741868
- Selenon (selenoprotein N): ISO from ClinVar PMID:12192640
- Itpr1 (inositol 1,4,5-trisphosphate receptor 1): ISO from ClinVar PMID:12824425
- Prnp (prion protein): ISO from ClinVar PMID:25741868
- Adgrv1 (adhesion G protein-coupled receptor V1): ISO from ClinVar PMID:25741868
- Kcna1 (potassium voltage-gated channel, shaker-related subfamily, member 1): ISO from ClinVar PMID:26467025
- Cyc1 (cytochrome c-1): ISO from ClinVar PMID:28492532
- Ddc (dopa decarboxylase): ISO from ClinVar PMID:25001633
- Atpaf2 (ATP synthase mitochondrial F1 complex assembly factor 2): ISO from ClinVar PMID:16199547
- Polr3b (polymerase (RNA) III (DNA directed) polypeptide B): ISO from ClinVar PMID:22036172
- Kcnc3 (potassium voltage gated channel, Shaw-related subfamily, member 3): ISO from ClinVar PMID:28492532
- Ranbp2 (RAN binding protein 2): ISO from ClinVar PMID:25741868
- Gli3 (GLI-Kruppel family member GLI3): ISO from ClinVar PMID:28492532
- Pla2g6 (phospholipase A2, group VI): ISO from ClinVar PMID:18414213
- Vdr (vitamin D (1,25-dihydroxyvitamin D3) receptor): ISO from ClinVar PMID:25741868
- Emc1 (ER membrane protein complex subunit 1): ISO from ClinVar PMID:25741868
- Eef1a2 (eukaryotic translation elongation factor 1 alpha 2): ISO from ClinVar PMID:25741868
- Mtm1 (X-linked myotubular myopathy gene 1): ISO from ClinVar PMID:10063835
- Cul4b (cullin 4B): ISO from ClinVar PMID:10978355
- Rnaseh2a (ribonuclease H2, large subunit): ISO from ClinVar PMID:21454563
- Trpm4 (transient receptor potential cation channel, subfamily M, member 4): ISO from ClinVar PMID:21887725
- Bckdk (branched chain ketoacid dehydrogenase kinase): ISO from ClinVar PMID:25741868
- Ttpa (tocopherol (alpha) transfer protein): ISO from CTD PMID:10896705
- Ugp2 (UDP-glucose pyrophosphorylase 2): ISO from ClinVar PMID:25741868
- Dnm1l (dynamin 1-like): ISO from ClinVar PMID:20696759
- Pafah1b1 (platelet-activating factor acetylhydrolase, isoform 1b, subunit 1): ISO from ClinVar PMID:10441340
- Zmym3 (zinc finger, MYM-type 3): ISO from ClinVar PMID:24721225
- Ddx3x (DEAD box helicase 3, X-linked): ISO from ClinVar PMID:22722829
- Prmt9 (protein arginine methyltransferase 9): ISO from ClinVar PMID:25741868
- Flt4 (FMS-like tyrosine kinase 4): ISO from ClinVar PMID:19002718
- Rybp (RING1 and YY1 binding protein): ISO from ClinVar PMID:25741868
- Slc25a46 (solute carrier family 25, member 46): ISO from ClinVar PMID:25741868
- F7 (coagulation factor VII): ISO from ClinVar PMID:25741868
- Ifih1 (interferon induced with helicase C domain 1): ISO from ClinVar PMID:24686847
- Twnk (twinkle mtDNA helicase): ISO from ClinVar PMID:25741868
- Pmp22 (peripheral myelin protein 22): ISO from CTD PMID:12427913
- Sqstm1 (sequestosome 1): ISO from ClinVar PMID:17188686
- Ryr1 (ryanodine receptor 1, skeletal muscle): ISO from ClinVar PMID:25741868
- Sbf1 (SET binding factor 1): ISO from ClinVar PMID:28492532
- Abat (4-aminobutyrate aminotransferase): ISO from CTD PMID:10407778
- Nsd1 (nuclear receptor-binding SET-domain protein 1): ISO from ClinVar PMID:25741868
- Col6a3 (collagen, type VI, alpha 3): ISO from ClinVar PMID:15689448
- Kif1a (kinesin family member 1A): ISO from ClinVar PMID:25741868
- Tbx19 (T-box 19): ISO from ClinVar PMID:25741868
- Mapk8ip3 (mitogen-activated protein kinase 8 interacting protein 3): ISO from ClinVar PMID:25741868
- Creld1 (cysteine-rich with EGF-like domains 1): ISO from ClinVar PMID:25741868
- Qrich1 (glutamine-rich 1): ISO from ClinVar PMID:25741868
- Pqbp1 (polyglutamine binding protein 1): ISO from ClinVar PMID:25741868
- Grin2b (glutamate receptor, ionotropic, NMDA2B (epsilon 2)): ISO from ClinVar PMID:25741868
- Spg11 (SPG11, spatacsin vesicle trafficking associated): ISO from ClinVar PMID:25741868
- Ccdc174 (coiled-coil domain containing 174): ISO from ClinVar PMID:25741868
- Tacr2 (tachykinin receptor 2): ISO PMID:11342967
- Rab11a (RAB11A, member RAS oncogene family): ISO from ClinVar PMID:25741868
- Sod1 (superoxide dismutase 1, soluble): ISO from ClinVar PMID:11676987
- Polg (polymerase (DNA directed), gamma): ISO from ClinVar PMID:11431686
- Csf1r (colony stimulating factor 1 receptor): ISO from ClinVar PMID:22197934
- Trio (triple functional domain (PTPRF interacting)): ISO from ClinVar PMID:25741868
- Ighmbp2 (immunoglobulin mu DNA binding protein 2): ISO from ClinVar PMID:14681881
- Plcg2 (phospholipase C, gamma 2): ISO from ClinVar PMID:25741868
- Atxn7 (ataxin 7): ISO from CTD PMID:25664129

Genes annotated directly: ISO from ClinVar (11):
- Actg1 (actin, gamma, cytoplasmic 1)
- Chd5 (chromodomain helicase DNA binding protein 5)
- Coq8b (coenzyme Q8B)
- Dars2 (aspartyl-tRNA synthetase 2 (mitochondrial))
- Ebf3 (early B cell factor 3)
- Elovl4 (ELOVL fatty acid elongase 4)
- Gdi1 (GDP dissociation inhibitor 1)
- Kmt2a (lysine (K)-specific methyltransferase 2A)
- Sorbs1 (sorbin and SH3 domain containing 1)
- Ube2a (ubiquitin-conjugating enzyme E2A)
- Vps13b (vacuolar protein sorting 13B)

Further genes annotated to more specific terms (4):
Atp1a3, Kif5c, Megf10, Myh10

Disease: Abnormal Reflexes
An abnormal response to a stimulus applied to the sensory components of the nervous system. This may take the form of increased, decreased, or absent reflexes.
Identifier: DOID:9005219
Synonyms: Abnormal Deep Tendon Reflex; Abnormal Reflex; Absent Reflex; Bulbocavernousus Reflex Absent; Decreased Bulbocavernosus Reflex; Decreased Reflex
Parent terms: is a Neurologic Manifestations
Child terms with annotated genes: congenital myopathy 10A (1); jaw-winking syndrome (2); CAPOS Syndrome (1)
